Gene list: Amyotrophy
Species: Homo sapiens
Database: Enrichr library GeDiPNet 2023
Set type: genes associated with a disease
Resource: http://gedipnet.bicnirrh.res.in/

Genes (73):
- TRIP4 (thyroid hormone receptor interactor 4)
- COL6A3 (collagen type VI alpha 3 chain)
- FKTN (fukutin)
- POLR3A (RNA polymerase III subunit A)
- MYPN (myopalladin)
- CHCHD10 (coiled-coil-helix-coiled-coil-helix domain containing 10)
- ACADSB (acyl-CoA dehydrogenase short/branched chain)
- TCF4 (transcription factor 4)
- COL6A2 (collagen type VI alpha 2 chain)
- TARDBP (TAR DNA binding protein)
- PEX6 (peroxisomal biogenesis factor 6)
- HNRNPA2B1 (heterogeneous nuclear ribonucleoprotein A2/B1)
- SGCD (sarcoglycan delta)
- YARS2 (tyrosyl-tRNA synthetase 2)
- SQSTM1 (sequestosome 1)
- VCP (valosin containing protein)
- SELENON (selenoprotein N)
- MUSK (muscle associated receptor tyrosine kinase)
- TPM3 (tropomyosin 3)
- POLG (DNA polymerase gamma, catalytic subunit)
- DOK7 (docking protein 7)
- VAMP1 (vesicle associated membrane protein 1)
- MGME1 (mitochondrial genome maintenance exonuclease 1)
- GFPT1 (glutamine--fructose-6-phosphate transaminase 1)
- TFG (trafficking from ER to golgi regulator)
- LMNB2 (lamin B2)
- DNA2 (DNA replication helicase/nuclease 2)
- SPEG (striated muscle enriched protein kinase)
- COL12A1 (collagen type XII alpha 1 chain)
- FUS (FUS DNA/RNA binding protein)
- COL6A1 (collagen type VI alpha 1 chain)
- TK2 (thymidine kinase 2)
- STIM1 (stromal interaction molecule 1)
- C9orf72 (C9orf72-SMCR8 complex subunit)
- TTN (titin)
- LMNA (lamin A/C)
- MT-TE (mitochondrially encoded tRNA glutamic acid)
- GPR35 (G protein-coupled receptor 35)
- LAMP2 (lysosome associated membrane protein 2)
- CAPN3 (calpain 3)
- SGCB (sarcoglycan beta)
- TNNT1 (troponin T1, slow skeletal type)
- DNAJC19 (DnaJ heat shock protein family (Hsp40) member C19)
- SLC16A2 (solute carrier family 16 member 2)
- TMEM43 (transmembrane protein 43)
- RBM28 (RNA binding motif protein 28)
- TBK1 (TANK binding kinase 1)
- POMT2 (protein O-mannosyltransferase 2)
- SYNE1 (spectrin repeat containing nuclear envelope protein 1)
- TPM2 (tropomyosin 2)
- NUP88 (nucleoporin 88)
- CRPPA (CDP-L-ribitol pyrophosphorylase A)
- MYOT (myotilin)
- MST1 (macrophage stimulating 1)
- DYSF (dysferlin)
- SLC52A2 (solute carrier family 52 member 2)
- RAPSN (receptor associated protein of the synapse)
- PYROXD1 (pyridine nucleotide-disulphide oxidoreductase domain 1)
- RYR1 (ryanodine receptor 1)
- POMT1 (protein O-mannosyltransferase 1)
- SYNE2 (spectrin repeat containing nuclear envelope protein 2)
- MYOD1 (myogenic differentiation 1)
- SPTBN4 (spectrin beta, non-erythrocytic 4)
- BIN1 (bridging integrator 1)
- BAG3 (BAG cochaperone 3)
- SMN1 (survival of motor neuron 1, telomeric)
- NAGA (alpha-N-acetylgalactosaminidase)
- PEX5 (peroxisomal biogenesis factor 5)
- MYH7 (myosin heavy chain 7)
- FKRP (fukutin related protein)
- ALDH18A1 (aldehyde dehydrogenase 18 family member A1)
- PGAP1 (post-GPI attachment to proteins inositol deacylase 1)
- HNRNPA1 (heterogeneous nuclear ribonucleoprotein A1)
